Disease: Psychomotor Retardation, Epilepsy, and Craniofacial Dysmorphism
Species: Rattus norvegicus
Database: Rat Genome Database disease ontology annotations
Identifier: DOID:9006612
Synonyms: NEDHCS; neurodevelopmental disorder with hypotonia, craniofacial abnormalities, and seizures; PMRED; SNIP1-RELATED CONDITION
Parent terms: is a epilepsy; is a Psychomotor Disorders; is a Craniofacial Abnormalities
Evidence codes: ISO sequence orthology

Genes annotated directly (1):
- Snip1 (Smad nuclear interacting protein 1): ISO from OMIM; ISO from ClinVar PMID:22279524
